GO term: vitamin A metabolic process
Species: Rattus norvegicus
Database: Gene Ontology annotations
Description: The chemical reactions and pathways involving any of the vitamin A compounds, retinol, retinal (retinaldehyde) and retinoic acid, all of which are derivatives of beta-carotene.
Identifier: GO:0006776
Synonyms: vitamin A metabolism
Parent terms: is a retinoid metabolic process
Aspect: biological process
Evidence codes: IBA biological aspect of ancestor; IEA electronic annotation; ISO sequence orthology; ISS sequence or structural similarity

Genes annotated directly (3):
- Lrat (lecithin retinol acyltransferase): acts upstream of or within, ISO | involved in, IBA; ISO
- Rbp1 (retinol binding protein 1): involved in, IEA; ISS; ISO
- Lipa (lipase A, lysosomal acid type): acts upstream of or within, ISO
